Organism: Mus musculus
Source: Enrichr library Allen Brain Atlas
Set type: genes expressed above or below the brain average in a brain structure
Resource: http://www.brain-map.org/

Up-regulated or higher (301):
Rbak, Naf1, Xpo4, Higd1b, Prss35, Mmgt1, Ankfn1, Txn1, Elf4, Pigm, Scarf1, Ogdhl, Slc39a9, Ppig, Acadsb, Acvrl1, Hoxc9, Vegfd, Ino80c, LOC101928991, Ankrd16, Prkx, Gltpd2, Abcc4, Ankrd22,
Zbbx, Ddo, Tchhl1, Dennd4c, Cdkn2aip, Slc10a1, Pom121l2, Esrrb, Kdelr2, Slc31a1, Pjvk, Gpat3, ZNF274, Cfap263, Stk24, Stk36, Prdm14, Bcas1, Cdc25a, Helq, Hccs, Sil1, Eci2, Esrrg, Ubtd1,
Nprl3, Ralgps1, Gfer, C14ORF39, Gp2, Dtna, Rnf19a, Riiad1, Nectin4, Cfd, Shisal2b, Aoc2, Nup37, Nr0b2, Tmem202, Lhx1, Spatc1, Rftn2, Tsen15, Fam185a, Gli2, Miga1, Nog, Bpifb2, Mipol1,
CLCA4, Fhad1, Renbp, Erbin, Polg2, Itpr2, Med20, C19ORF24, Asb17, Zbtb44, Tktl1, ZNF585A, Slc16a8, Pbx1, C12ORF65, Eogt, Spata22, Lrrc1, Cnot2, C9ORF50, Mocos, Ptgfr, Ifna4, Mob1b, Sema3b,
Pabir2, C12ORF45, Rlim, Kif3a, Tacr2, Tmem207, Elovl7, Il12rb2, Phex, Saxo6, Tdrd6, Pcolce2, Tal2, Erbb3, Tifa, C5ORF47, Pcdhgb5, Zpbp, R3hdml, Mrm1, Itgax, Zfp36l2, Trim14, Steap4, Kifc3,
Gp1ba, Pals1, Gbgt1, Iqcf5, ZNF454, Neurod1, Ube2c, Slc22a4, Tnfsf13b, Timm8a1, Pus7l, Dhrs13, Zdhhc1, Catsper2, Sun5, B9d1, Fbxo40, Pcgf5, Runx2, Slc25a13, Pgm3, Atad2b, Fam91a1, Agtr2, Gtpbp8,
Itgb2, Atf1, Tmem80, Efs, Hnf1a, Hmgxb4, Ntn3, Unc45b, Nrl, Fbxl9, Fkbp7, Irf6, Tmem95, Uaca, Gnpda1, Aste1, Spry4, Aqp1, Rab38, Arg2, Pck1, Serpina9, H2aj, Zup1, Pard6a,
Nop10, Yif1a, Has1, Ccr2, Ccdc120, Eral1, Foxf1, C16ORF95, Elmod3, Blm, Ccr4, Ndufs6, Hhatl, Pde6h, Nipal1, Slc25a30, Ninj1, Rhbg, Clic3, Slc30a5, Mrgprd, Shmt2, Smc1a, KIAA1919, Pcdhgb2,
Dipk1c, Golim4, ZNF449, Pou4f2, Appl2, Dbi, Lypd4, Vwc2, Egf, Prps2, Serpini2, Fam111a, Has3, Pde12, Slc24a5, Esrp2, Fbxo24, Msh4, Lipt2, Zcwpw2, Hey2, Sfmbt2, Lrrc30, C19ORF57, Cad,
Bphl, Rtp1, Cmc1, Ccr7, C4ORF47, Sun3, Patl1, Ttll8, Ptprc, Mtnr1b, Pear1, Tekt1, Chd7, Casq2, Rft1, Kazald1, Col8a2, Cabyr, Lrig3, Ca14, Hmcn1, Ly6d, Glud1, Vgll1, Rnf133,
Cidec, Galntl5, Wdr59, Cldn14, Myo6, Rgs13, Plaat1, Olfm4, Med21, Il17re, Arhgef19, Dnaaf19, Itgb1bp2, Gen1, Bnc2, Hoxd8, Itgb3bp, Mfrp, S100a1, Pcyt1a, Chst2, Rilp, Arfip1, Trim47, Taf7l,
Abcb10, ZNF558, Mapk1ip1l, C2ORF82, Chn2, Birc7, Lrrc18, Clec14a, Stk17b, Taf4b, Ndufa1, Tpo, Ofd1, Prox2, Card9, Kirrel1, C1ORF158, C1ORF100, Ints2, Myom2, Or1m1, Gemin7, Arhgap5, Gpr39, F5,
Lrrc14

Down-regulated or lower (300):
Txndc12, Akr1b10, Vps54, Cntn4, Gng2, Enpp3, Pde4b, Tent5b, Cpne5, Sltm, Dcaf7, Kcna5, Asb4, Rcc1l, Trpv1, St6galnac5, Cntnap3, Adcyap1, Hpcal4, Hap1, Cer1, Crhbp, Bdnf, Cacna2d1, Rps25,
Gramd1a, Pcdhga12, Htr1a, Eps8l2, Nme3, Eif4enif1, Aarsd1, Pus10, Astn1, Kat8, Rybp, Slc44a3, Acp2, Ptrh2, Pdlim7, Cnga4, Dkk3, Tmeff2, Cdc42ep2, Prr12, Pcdh1, Nmt2, Cartpt, Batf3, Ly6h,
Ilkap, Trim27, Hsf2, Prrc2b, Ddx39b, P2ry10, Yipf5, Stx1a, Gria1, Aurka, Npy, Rbbp9, Sema5a, Anpep, C12ORF10, Commd10, Herc1, Frat1, Rpl3l, Atg13, Wdr74, Avpr1a, Smc5, Pudp, Pth2r,
Myoz1, Ehd2, Cnot10, Hnrnpd, Hs2st1, Rnf2, Rasgrp2, Cwh43, Tacr3, Igfbpl1, Nedd8, Uggt2, Ugt2b5, Syn2, S100a10, Klk5, Synpr, Dlx6, Fbxl16, Zmym3, Prkacb, Naa35, Tmem79, C2ORF76, Cbx7,
Atp11b, Arhgap4, Ube2k, Galnt14, Prkar2b, Tgfb1i1, Farp2, Cbln2, Arf6, Kifc2, Arf3, Psd, Timp2, Mrpl14, Vgf, Copz2, Il1rapl1, Jund, Col6a2, Gps1, Fbxw4, Lrrc45, Rxfp3, Styxl2, Fxyd7,
Fah, Scn3b, Peg10, Alkbh3, Hyal1, Disp3, Srsf3, Vps11, Cpne4, Polr1g, Dtx2, Fancl, Atg10, Dmwd, Pgap1, Psmb8, Cyb561d2, Atoh8, Rpl5, Mbl2, Dapk1, Rad54l, Shisa9, Doc2a, Hpca,
Zdbf2, Thbs3, B3galnt1, Zdhhc2, Peli1, C5ORF30, Rab17, Gfra3, Lix1, Chac2, Mtmr10, Mycbpap, Grhl1, Cd1d1, Krt17, Eef1b2, Enox1, Mcfd2, Baiap3, Casd1, Nucb2, Tlr9, Utp18, Sds, Fam53a,
Erc2, Rpap3, Oprm1, Med7, Slc35a1, Gsx1, Cd5, Pprc1, Kdm4b, Rab3b, Nans, Pde1a, Bspry, Cacna1e, Cmas, Vwa5a, Fmo1, Kcnq5, Tgfb1, Tapbpl, Erp44, Psme1, Dscam, Shmt1, Ripply3,
Cdrt4, Slc33a2, Arl6, Dpagt1, Actbl2, Rab11fip3, Cenpm, Ube2t, Lox, Rps21, Kcnj2, Crabp2, Dph3, Wnt8a, Dhx30, Pnoc, Armc5, Vip, Snca, Anks1b, Ttc14, Rps3, Mboat7, Itga11, Nadsyn1,
Alppl2, Ngb, Lmo1, Npy1r, Ifnar1, Mtif2, Bnip2, Fermt2, Npas1, Entpd1, Il1r2, Gast, Plscr1, Ap2a2, Ncapg, Lratd1, Chd1l, Cadm1, Ppp1r14c, Sidt1, Dpf1, Prkca, Tshr, Vkorc1, Gch1,
Bet1, Sfxn2, Ppef2, Camk2a, Hbs1l, Cideb, Bex1, Sult1c2, Nck2, Mios, Fcgr2b, F10, Ppp1r9a, Anxa13, Lctl, Col25a1, Usp11, Sgce, Pex12, Polr3f, Srsf11, Il4, ZNF334, Plpp2, Spcs2,
Hprt1, Or4m1, Mrpl50, Lipc, Cryl1, Tsen34, Grm7, Atp8a1, Tspan10, Fblim1, Sspn, Thnsl2, Gpr85, Gsto2, Slc26a5, Tdg, Sema3c, Slc8a1, Prrc1, Tbc1d13, Cdh13, Rpl30, Ltf, Slc25a35, Phf14

Gene set: posterior part of Int
